endonucleolytic cleavage of tricistronic rRNA transcript (SSU-rRNA, 5.8S rRNA, LSU-rRNA)
Bos taurus, Gene Ontology annotations

Endonucleolytic cleavage of a pre-rRNA molecule originally produced as a tricistronic rRNA transcript that contains the Small SubUnit (SSU) rRNA, the 5.8S rRNA, and the Large SubUnit (LSU) rRNA, in that order, from 5' to 3' along the primary transcript. Primary ribosomal RNA transcripts with three genes, in this order, are produced in the nuclei of many eukaryotic species, including S. cerevisiae.

Identifier: GO:0000479
Parent terms: is a rRNA processing
Child terms with annotated genes: endonucleolytic cleavage in ITS1 to separate SSU-rRNA from 5.8S rRNA and LSU-rRNA from tricistronic rRNA transcript (SSU-rRNA, 5.8S rRNA, LSU-rRNA) (10); cleavage in ITS2 between 5.8S rRNA and LSU-rRNA of tricistronic rRNA transcript (SSU-rRNA, 5.8S rRNA, LSU-rRNA) (4); endonucleolytic cleavage to generate mature 3'-end of SSU-rRNA from (SSU-rRNA, 5.8S rRNA, LSU-rRNA) (3); endonucleolytic cleavage to generate mature 5'-end of SSU-rRNA from (SSU-rRNA, 5.8S rRNA, LSU-rRNA) (4); endonucleolytic cleavage in 5'-ETS of tricistronic rRNA transcript (SSU-rRNA, 5.8S rRNA, LSU-rRNA) (6)
Aspect: biological process
Evidence codes: IBA biological aspect of ancestor; IEA electronic annotation

Genes annotated directly (3):
- BMS1 (BMS1 ribosome biogenesis factor): involved in, IBA
- SDE2 (SDE2 telomere maintenance homolog): involved in, IEA
- TSR1 (TSR1 ribosome maturation factor): involved in, IBA

Further genes annotated to more specific terms (19):
A0A3Q1LZ14 ABT1 BOP1 E1BFX3 F1MUM6 FCF1 KRI1 NOC4L NOL9 PDCD11 POP1 RCL1 RPL37 RPP40 RPS21 RRS1 TBL3 UTP20 UTP23
